Organism: Homo sapiens
Source: miEAA, miRPathDB GO Cellular component mature

microRNAs (10):
- hsa-miR-19b-3p
- hsa-miR-139-3p
- hsa-miR-651-3p
- hsa-miR-152-3p
- hsa-miR-1299
- hsa-miR-875-3p
- hsa-miR-19a-3p
- hsa-miR-144-3p
- hsa-miR-601
- hsa-miR-148a-3p

microRNA set: recycling endosome membrane
